Organism: Homo sapiens
Source: Enrichr library GO Biological Process 2026
Set type: genes annotated to a Gene Ontology biological process
Resource: http://www.geneontology.org/

Genes (86):
- ALKBH4 (alkB homolog 4, lysine demethylase)
- ANK3 (ankyrin 3)
- ANLN (anillin, actin binding protein)
- APC (APC regulator of Wnt signaling pathway)
- ARL3 (ARF like GTPase 3)
- AURKB (aurora kinase B)
- BBS4 (Bardet-Biedl syndrome 4)
- BIN3 (bridging integrator 3)
- BIRC5 (baculoviral IAP repeat containing 5)
- CDCA8 (cell division cycle associated 8)
- CECR2 (CECR2 histone acetyl-lysine reader)
- CENPA (centromere protein A)
- CEP55 (centrosomal protein 55)
- CFL1 (cofilin 1)
- CHMP4B (charged multivesicular body protein 4B)
- CIT (citron rho-interacting serine/threonine kinase)
- CKAP2 (cytoskeleton associated protein 2)
- CUL7 (cullin 7)
- DCTN3 (dynactin subunit 3)
- ECT2 (epithelial cell transforming 2)
- EFHC1 (EF-hand domain containing 1)
- ESPL1 (extra spindle pole bodies like 1, separase)
- EXOC1 (exocyst complex component 1)
- EXOC2 (exocyst complex component 2)
- EXOC3 (exocyst complex component 3)
- EXOC4 (exocyst complex component 4)
- EXOC5 (exocyst complex component 5)
- EXOC6 (exocyst complex component 6)
- EXOC6B (exocyst complex component 6B)
- EXOC7 (exocyst complex component 7)
- EXOC8 (exocyst complex component 8)
- IER3IP1 (immediate early response 3 interacting protein 1)
- INCENP (inner centromere protein)
- IST1 (IST1 factor associated with ESCRT-III)
- JTB (jumping translocation breakpoint)
- KIF20A (kinesin family member 20A)
- KIF23 (kinesin family member 23)
- KIF4A (kinesin family member 4A)
- KIF4B (kinesin family member 4B)
- LUZP1 (leucine zipper protein 1)
- MITD1 (microtubule interacting and trafficking domain containing 1)
- MYH10 (myosin heavy chain 10)
- MYH14 (myosin heavy chain 14)
- NOX5 (NADPH oxidase 5)
- NUSAP1 (nucleolar and spindle associated protein 1)
- PDCD6IP (programmed cell death 6 interacting protein)
- PLK1 (polo like kinase 1)
- RAB35 (RAB35, member RAS oncogene family)
- RACGAP1 (Rac GTPase activating protein 1)
- RASA1 (RAS p21 protein activator 1)
- RHOA (ras homolog family member A)
- RHOB (ras homolog family member B)
- RHOC (ras homolog family member C)
- ROCK1 (Rho associated coiled-coil containing protein kinase 1)
- ROCK2 (Rho associated coiled-coil containing protein kinase 2)
- ROPN1B (rhophilin associated tail protein 1B)
- RTKN (rhotekin)
- SEPTIN1 (septin 1)
- SEPTIN10 (septin 10)
- SEPTIN11 (septin 11)
- SEPTIN12 (septin 12)
- SEPTIN14 (septin 14)
- SEPTIN2 (septin 2)
- SEPTIN3 (septin 3)
- SEPTIN4 (septin 4)
- SEPTIN5 (septin 5)
- SEPTIN6 (septin 6)
- SEPTIN7 (septin 7)
- SEPTIN8 (septin 8)
- SEPTIN9 (septin 9)
- SNX18 (sorting nexin 18)
- SNX33 (sorting nexin 33)
- SNX9 (sorting nexin 9)
- SON (SON DNA and RNA binding protein)
- SPAST (spastin)
- SPIRE1 (spire type actin nucleation factor 1)
- SPIRE2 (spire type actin nucleation factor 2)
- SPTBN1 (spectrin beta, non-erythrocytic 1)
- STAMBP (STAM binding protein)
- STMN1 (stathmin 1)
- TRIM36 (tripartite motif containing 36)
- TTC19 (tetratricopeptide repeat domain 19)
- UNC119 (unc-119 lipid binding chaperone)
- USP8 (ubiquitin specific peptidase 8)
- VPS4A (vacuolar protein sorting 4 homolog A)
- ZNF365 (zinc finger protein 365)

Gene set: Cytoskeleton-dependent Cytokinesis (GO:0061640)
